DEFB118 (Homo sapiens): relations recorded in curated interaction databases

DEFB118 interacts with GUCA1A (IntAct/BioGRID) [PMID 32296183]; IFI30 (BioGRID) [PMID 33961781]; THOP1 (BioGRID) [PMID 33961781].